Organism: Gallus gallus
Source: Gene Ontology annotations
Aspect: biological process
Evidence codes: ISA sequence alignment

Genes annotated directly (1):
- TGFB2 (transforming growth factor beta 2): involved in, ISA PMID:10401723

Further genes annotated to more specific terms (2):
CLU CD59

GO term: regulation of complement-dependent cytotoxicity
Any process that modulates the frequency, rate or extent of complement-dependent cytotoxicity.
Identifier: GO:1903659
Parent terms: is a regulation of cell killing
Regulates: regulates complement-dependent cytotoxicity
Child terms with annotated genes: negative regulation of complement-dependent cytotoxicity (2)
